Organism: Drosophila melanogaster
Source: FlyEnrichr library GO Biological Process GeneRIF
Set type: genes linked to the term through PubMed papers that mention both

Genes (9):
- rk (rickets)
- Rab10 (Rab10)
- chif (chiffon)
- Socs36E (Suppressor of cytokine signaling at 36E)
- chic (chickadee)
- CycJ (Cyclin J)
- grk (gurken)
- Cdc7 (Cdc7 kinase)
- Cul2 (Cullin 2)

Gene set: growth of a germarium-derived egg chamber (GO:0007295)
